# utilization of carbon source: decreased (citrate(1-))

Organism: Candida albicans SC5314
Source: Candida Genome Database phenotype annotations

Genes whose perturbation gives this phenotype (1):
- WOR1 (transcription factor WOR1): overexpression, homozygous diploid, classical genetics PMID:34202465

Parent terms: is a utilization of carbon source: decreased
